Structure: forelimb digit 1 mesenchyme
Species: Mus musculus
Database: Alliance of Genome Resources curated wild-type expression
Identifier: EMAPA:17431
Parent terms: is a forelimb digit mesenchyme; part of forelimb digit 1
Child terms with annotated genes: forelimb digit 1 metacarpus pre-cartilage condensation (1); forelimb digit 1 phalanx pre-cartilage condensation (2)
Aspect: anatomical structure

Genes expressed here (13):
- Bnip3 (BCL2/adenovirus E1B interacting protein 3): (TS23, RNA in situ) PMID:21267068
- Col2a1 (collagen, type II, alpha 1): (TS20, RNA in situ) PMID:24726282
- Col8a1 (collagen, type VIII, alpha 1): (TS23, RNA in situ) PMID:21267068
- Foxc1 (forkhead box C1): (TS23, RNA in situ) PMID:21267068
- Il16 (interleukin 16): (TS23, RNA in situ) PMID:21267068
- Irx1 (Iroquois homeobox 1): (TS23, RNA in situ) PMID:21267068
- Nedd9 (neural precursor cell expressed, developmentally down-regulated gene 9): (TS23, RNA in situ) PMID:21267068
- Ntm (neurotrimin): (TS23, RNA in situ) PMID:21267068
- Podn (podocan): (TS23, RNA in situ) PMID:21267068
- Sec16b (SEC16 homolog B, endoplasmic reticulum export factor): (TS23, RNA in situ) PMID:21267068
- Sned1 (sushi, nidogen and EGF-like domains 1): (TS23, RNA in situ) PMID:21267068
- Trps1 (transcriptional repressor GATA binding 1): (TS23, RNA in situ) PMID:21267068
- Utrn (utrophin): (TS23, RNA in situ) PMID:21267068

Further genes annotated to more specific terms (2):
- Gli1 (GLI-Kruppel family member GLI1)
- Sox9 (SRY (sex determining region Y)-box 9)
